Gene set: Frequency of failure to fulfil normal expectations due to alcohol in last year 20407
Species: Homo sapiens
Database: Enrichr library UK Biobank GWAS v1
Set type: genes mapped to variants associated with a trait
Resource: https://www.ukbiobank.ac.uk/tag/gwas/

Genes (59):
FHIT FUBP3 YIPF5 TSPAN9 IL1RAPL1 ANKRD13C-DT E2F3 MID1 CBX5 FRMPD1 TTLL11 PTAR1 KLRF1 WHRN IRX1 ANO3 USP12 SPOCK1 CHL1 STK25 HAND2 MAP2K5 SLC44A3 SMG6 GSX2
FAM133A ATL2 TESC FER LZTFL1 COX7B2 MYO10 NRXN3 WDTC1 GRAMD4 CNTNAP5 CCDC126 HNRNPA3 CLEC10A COXFA4 CCR5 VAV3 CNKSR3 TUSC1 CSMD1 ACOD1 VPS13B DACT2 WDR36 TENM4
ATG101 SCEL ABCC9 KLHL13 UBE2I ENOX1 KCNMB2 PPP1R9A WDR44
